atenolol
Homo sapiens, DSigDB

Evidence: ChEMBL activity

Targets (1):
- ADRB1 (adrenoceptor beta 1)
